# PMC7350257 F3

Organism: Homo sapiens
Source: Enrichr library PFOCR Pathways 2023
Set type: genes read from a pathway figure of a published paper
Resource: https://pfocr.wikipathways.org/

Genes (20):
- KLK1B1
- KLK1B4
- KLK1B16
- KLK1B11
- KLK1B8
- FKBP5 (FKBP prolyl isomerase 5)
- SLC43A1 (solute carrier family 43 member 1)
- KLK1B22
- KLK1 (kallikrein 1)
- KLK1B5
- ERBB2 (erb-b2 receptor tyrosine kinase 2)
- KLK1B9
- KLK1B3
- KLK3 (kallikrein related peptidase 3)
- KLK1B26
- AR (androgen receptor)
- CYP17A1 (cytochrome P450 family 17 subfamily A member 1)
- KLK1B24
- KLK1B27
- KLK1B21

Study: PMC7350257
